# PMC8064355 F7

Organism: Homo sapiens
Source: Enrichr library PFOCR Pathways 2023
Set type: genes read from a pathway figure of a published paper
Resource: https://pfocr.wikipathways.org/

Genes (11):
IRAK1 TIRAP CDC42 MYD88 RAC1 IRAK4 DOCK7 HMGB1 C2 IRAK2 DIAPH1

Study: PMC8064355
